Organism: Homo sapiens
Source: Enrichr library GeDiPNet 2023
Set type: genes associated with a disease
Resource: http://gedipnet.bicnirrh.res.in/

Genes (43):
ACOT11 AKAP6 AKT3 APC BAP1 C2orf80 CCDC26 CDKN2B-AS1 DBT EGFR EPHB2 ETFA EWSR1 GOLGA3 HEATR3 KIF26B LMF1 LRIG1 LRRC31 MAML2 MDM4 MIR4300HG MLH1 PHLDB1 POLR2A
POLR3B RAVER2 RHBDF1 RNU6-1318P RTEL1 RTEL1-TNFRSF6B SLC16A8 SLC25A24 SLC35A3 SMARCA4 SMARCB1 SMYD3 STN1 TP53 TRAF5 VTI1A WT1 ZBTB16

Gene list: Central Nervous System Neoplasms
